Organism: Homo sapiens
Source: Gene Ontology annotations
Aspect: biological process
Evidence codes: IDA direct assay; IEA electronic annotation; IGI genetic interaction; ISS sequence or structural similarity

Genes annotated directly (5):
- MIR132 (microRNA 132): involved in, ISS (part of negative regulation of cellular response to oxidative stress)
- MIR204 (microRNA 204): involved in, IDA (occurs in chondrocyte; part of negative regulation of inflammatory response; has input PTGS2; part of response to interleukin-1) PMID:29441883
- MIR766 (microRNA 766): involved in, IDA (part of cellular response to tumor necrosis factor; occurs in mesangial cell; has input PTGS2; part of cellular response to interleukin-1; occurs in mesangial cell) PMID:30769772
- PIBF1 (progesterone immunomodulatory binding factor 1): involved in, IDA PMID:3863495
- SIRT1 (sirtuin 1): involved in, ISS; IEA

Complexes and other annotated entities (1):
- Hsa-Mir-147-v1_3p (mature (guide)): involved in, IGI with IL1B (occurs in astrocyte; has input PTGS2; part of response to interleukin-1; part of negative regulation of inflammatory response) PMID:29384235

GO term: negative regulation of prostaglandin biosynthetic process
Any process that stops, prevents, or reduces the frequency, rate or extent of the chemical reactions and pathways resulting in the formation of prostaglandin.
Identifier: GO:0031393
Synonyms: down regulation of prostaglandin biosynthetic process; down-regulation of prostaglandin biosynthetic process; downregulation of prostaglandin biosynthetic process; negative regulation of prostaglandin anabolism; negative regulation of prostaglandin biosynthesis; negative regulation of prostaglandin formation
Parent terms: is a regulation of prostaglandin biosynthetic process; is a negative regulation of fatty acid biosynthetic process
Regulates: negatively regulates prostaglandin biosynthetic process
